# regulation of release of sequestered calcium ion into cytosol

Organism: Xenopus tropicalis
Source: Gene Ontology annotations
Aspect: biological process
Evidence codes: IEA electronic annotation; ISS sequence or structural similarity

Any process that modulates the frequency, rate or extent of the release into the cytosolic compartment of calcium ions sequestered in the endoplasmic reticulum or mitochondria.

Genes annotated directly (3):
- tmem38a (transmembrane protein 38A): acts upstream of or within, ISS
- kcnk16 (potassium channel, two pore domain subfamily K, member 16): acts upstream of or within, IEA
- tmem38b (transmembrane protein 38B): acts upstream of or within, ISS

Further genes annotated to more specific terms (8):
- akap6 (A-kinase anchoring protein 6)
- aplnr (apelin receptor)
- casq1 (calsequestrin 1)
- casq2 (calsequestrin 2)
- fkbp1a (FKBP prolyl isomerase 1A)
- fkbp1b (FKBP prolyl isomerase 1B)
- npsr1 (neuropeptide S receptor 1)
- trdn (triadin)

Identifier: GO:0051279
Synonyms: regulation of calcium ion (Ca2+) mobilization; regulation of calcium mobilization; regulation of cytoplasmic release of sequestered calcium ion (Ca2+); regulation of cytoplasmic release of stored calcium ion (Ca2+); regulation of release of stored calcium ion (Ca2+) into cytoplasm; regulation of release of stored calcium ion (Ca2+) into cytosol
Parent terms: is a regulation of calcium ion transmembrane transport
Regulates: regulates release of sequestered calcium ion into cytosol
Child terms with annotated genes: regulation of release of sequestered calcium ion into cytosol by sarcoplasmic reticulum (6); positive regulation of release of sequestered calcium ion into cytosol (2); regulation of ryanodine-sensitive calcium-release channel activity (1)
